Organism: Mus musculus
Source: Alliance of Genome Resources curated wild-type expression
Aspect: anatomical structure

Genes expressed here (86):
- Bacc1 (BPTF associated chromatin complex component 1): (TS21, RNA in situ)
- Elf3 (E74-like factor 3): (TS23, RNA in situ)
- Tjp3 (tight junction protein 3): (TS23, RNA in situ)
- Osr2 (odd-skipped related 2): (TS21, RNA in situ)
- Usf1 (upstream transcription factor 1): (TS23, RNA in situ)
- Elob (elongin B): (TS21, RNA in situ)
- Dnmt1 (DNA methyltransferase 1): (TS23, RNA in situ); (TS22, RNA in situ)
- Dnajc15 (DnaJ heat shock protein family (Hsp40) member C15): (TS21, RNA in situ)
- Gng2 (guanine nucleotide binding protein (G protein), gamma 2): (TS21, RNA in situ)
- Edf1 (endothelial differentiation-related factor 1): (TS21, RNA in situ)
- Cdkn1a (cyclin dependent kinase inhibitor 1A): (TS21, RNA in situ)
- Lef1 (lymphoid enhancer binding factor 1): (TS21, RNA in situ)
- Tcf7 (transcription factor 7, T cell specific): (TS23, RNA in situ)
- Aldh1a2 (aldehyde dehydrogenase family 1, subfamily A2): (TS21, RNA in situ)
- Kif5c (kinesin family member 5C): (TS21, RNA in situ)
- Lix1l (Lix1-like): (TS21, RNA in situ)
- Tgm5 (transglutaminase 5): (TS21, RNA in situ)
- Irf6 (interferon regulatory factor 6): (TS23, RNA in situ)
- Igfbp2 (insulin-like growth factor binding protein 2): (TS21, RNA in situ)
- Nfib (nuclear factor I/B): (TS23, RNA in situ)
- Wif1 (Wnt inhibitory factor 1): (TS22, RNA in situ)
- Wnt7b (WNT family member 7B): (TS20, RNA in situ)
- Prss23 (serine protease 23): (TS21, RNA in situ)
- Gja1 (gap junction protein, alpha 1): (TS21, RNA in situ)
- Atp5mc1 (ATP synthase membrane subunit c locus 1): (TS21, RNA in situ)
- Sema5a (sema domain, seven thrombospondin repeats (type 1 and type 1-like), transmembrane domain (TM) and short cytoplasmic domain, (semaphorin) 5A): (TS21, RNA in situ)
- Npy (neuropeptide Y): (TS21, RNA in situ)
- Hs3st3b1 (heparan sulfate (glucosamine) 3-O-sulfotransferase 3B1): (TS21, RNA in situ)
- Dnmt3b (DNA methyltransferase 3B): (TS23, RNA in situ); (TS22, RNA in situ)
- Wnt7a (WNT family member 7A): (TS21, RNA in situ)
- Tmem147 (transmembrane protein 147): (TS21, RNA in situ)
- Ace2 (angiotensin converting enzyme 2): (TS21, RNA in situ)
- Dkk1 (dickkopf WNT signaling pathway inhibitor 1): (TS21, RNA in situ)
- Kdm1a (lysine (K)-specific demethylase 1A): (TS22, RNA in situ)
- Bambi (BMP and activin membrane-bound inhibitor): (TS23, RNA in situ)
- Mybpc1 (myosin binding protein C, slow-type): (TS21, RNA in situ)
- Slc27a2 (solute carrier family 27 (fatty acid transporter), member 2): (TS21, RNA in situ)
- Rel (Rel proto-oncogene, NFKB subunit): (TS21, RNA in situ)
- Smoc2 (SPARC related modular calcium binding 2): (TS21, RNA in situ)
- Tdrkh (tudor and KH domain containing protein): (TS21, RNA in situ)
- Lmcd1 (LIM and cysteine-rich domains 1): (TS21, RNA in situ)
- Enc1 (ectodermal-neural cortex 1): (TS21, RNA in situ)
- Sbspon (somatomedin B and thrombospondin, type 1 domain containing): (TS21, RNA in situ)
- Col3a1 (collagen, type III, alpha 1): (TS21, RNA in situ)
- Pdgfa (platelet derived growth factor, alpha): (TS21, RNA in situ)
- Gfra1 (glial cell line derived neurotrophic factor family receptor alpha 1): (TS21, RNA in situ)
- Tshz3 (teashirt zinc finger family member 3): (TS21, RNA in situ)
- Hoxa10 (homeobox A10): (TS20, RNA in situ)
- Rbp1 (retinol binding protein 1, cellular): (TS21, RNA in situ)
- S1pr3 (sphingosine-1-phosphate receptor 3): (TS21, RNA in situ)
- Kcnab1 (potassium voltage-gated channel, shaker-related subfamily, beta member 1): (TS21, RNA in situ)
- Canx (calnexin): (TS21, RNA in situ)
- Mpzl2 (myelin protein zero-like 2): (TS23, RNA in situ)
- Mbd2 (methyl-CpG binding domain protein 2): (TS23, RNA in situ); (TS22, RNA in situ)
- Smarca5 (SNF2 related chromatin remodeling ATPase 5): (TS21, RNA in situ)
- Myl9 (myosin, light polypeptide 9, regulatory): (TS23, RNA in situ)
- Prickle2 (prickle planar cell polarity protein 2): (TS21, RNA in situ)
- Pbx2 (pre B cell leukemia homeobox 2): (TS21, RNA in situ)
- Ddr2 (discoidin domain receptor family, member 2): (TS21, RNA in situ)
- Col23a1 (collagen, type XXIII, alpha 1): (TS21, RNA in situ)
- Prdm1 (PR domain containing 1, with ZNF domain): (TS21, RNA in situ)
- Meg3 (maternally expressed 3): (TS21, RNA in situ)
- C4b (complement C4B): (TS21, RNA in situ)
- Cdh11 (cadherin 11): (TS21, RNA in situ)
- Nphp1 (nephronophthisis 1 (juvenile) homolog (human)): (TS21, RNA in situ)
- Egfl6 (EGF-like-domain, multiple 6): (TS21, RNA in situ)
- Ndufa11 (NADH:ubiquinone oxidoreductase subunit A11): (TS21, RNA in situ)
- Dnm3os (dynamin 3, opposite strand): (TS21, RNA in situ)
- Lgr5 (leucine rich repeat containing G protein coupled receptor 5): (TS21, RNA in situ)
- Elfn1 (leucine rich repeat and fibronectin type III, extracellular 1): (TS21, RNA in situ)
- Lhx1 (LIM homeobox protein 1): (TS21, RNA in situ)
- Tgfbi (transforming growth factor, beta induced): (TS21, RNA in situ)
- Slc3a1 (solute carrier family 3, member 1): (TS21, RNA in situ)
- Lamb1 (laminin B1): (TS20, RNA in situ)
- Apcdd1 (adenomatosis polyposis coli down-regulated 1): (TS21, RNA in situ)
- Mbtps1 (membrane-bound transcription factor peptidase, site 1): (TS21, RNA in situ)
- Htra1 (HtrA serine peptidase 1): (TS21, RNA in situ)
- Mup11 (major urinary protein 11): (TS21, RNA in situ)
- Efna1 (ephrin A1): (TS21, RNA in situ)
- Hoxb8 (homeobox B8): (TS23, RNA in situ)
- Sox17 (SRY (sex determining region Y)-box 17): (TS21, RNA in situ)
- Emilin1 (elastin microfibril interfacer 1): (TS21, RNA in situ)
- Macrod2 (mono-ADP ribosylhydrolase 2): (TS21, RNA in situ)
- Meis1 (Meis homeobox 1): (TS23, RNA in situ)
- Lgals1 (lectin, galactose binding, soluble 1): (TS21, RNA in situ)
- Unc5d (unc-5 netrin receptor D): (TS21, RNA in situ)

Further genes annotated to more specific terms (1):
Tcn2

Structure: paramesonephric duct of female, rest of
Identifier: EMAPA:28940
Parent terms: part of paramesonephric duct of female
Child terms with annotated genes: epithelium of rest of paramesonephric duct of female (21); mesenchyme of rest of paramesonephric duct of female (28)
